Set: PMC5341618 F1
Species: Homo sapiens
Database: Enrichr library PFOCR Pathways 2023
Study: PMC5341618
Set type: genes read from a pathway figure of a published paper
Resource: https://pfocr.wikipathways.org/

Genes (31):
AMBRA1, ATG10, ATG12, ATG4A, ATG4B, ATG5, ATG7, BCL2L13, BECN1, BNIP3, BNIP3L, DNM1, FIS1, FUNDC1, LRPPRC, MAP1LC3A, MAP1LC3B, MAP1LC3C, MFN2, MUL1, NBR1, OPA1, OPTN, PINK1, SQSTM1,
TBK1, ULK1, ULK2, USP30, VDAC1, WIPI1
